Factor: aop (anterior open)
Species: Drosophila melanogaster
Database: ChIP-Atlas target genes
Method: ChIP-seq peaks within 1 kb of the transcription start site, averaged over public experiments; at most 1,000 genes are listed

Genes ranked by mean peak score (1000):
spi, msi, nuf, insb, Ten-a, dikar, CG3430, CG13775, CG17698, ro, Adhr, T48, CG30089, Best1, RasGAP1, MtnA, CG8500, PAN3, CG32486, CG2865, alpha-Man-IIb, ORY, JYalpha, CG12581, CG1142,
Hibch, Atg4b, veil, pnt, Mitf, Lrch, CLIP-190, bys, RpS6, 18w, rho, ktub, sens-2, ttk, sty, tou, dpr16, C15, Ste12DOR, drongo, l(3)neo38, Six4, aop, glec, CG1628,
unc-5, robo2, Uck, CG34290, ph-d, His3:CG33866, His3:CG33863, His3:CG33860, His3:CG33857, His3:CG33854, His3:CG33851, His3:CG33848, His3:CG33845, His3:CG33842, His3:CG33839, His3:CG33836, His3:CG33833, His3:CG33830, His3:CG33827, His3:CG33824, His3:CG33821, His3:CG33818, His3:CG33815, His3:CG33812, His3:CG33809,
His3:CG33806, His3:CG33803, His3:CG31613, CG43711, pnr, C3G, Act5C, His4:CG33909, His4:CG33905, His4:CG33903, His4:CG33901, His4:CG33889, His4:CG33887, His4:CG33885, His4:CG33883, His4:CG31611, tup, aos, CG32017, Alg3, eya, polo, ph-p, D, lace,
ctrip, mts, kay, numb, trn, lobo, botv, CG15117, lawc, Zip102B, Trf2, Rnf11, phyl, nw, His2B:CG33904, His2B:CG33898, His2B:CG33896, His2B:CG33894, His2B:CG33892, His2B:CG33890, odd, smal, kuz, B4, His2B:CG33868,
blot, Dr, FER, H2.0, CG13996, dsx, chrb, yki, Gpat4, Swip-1, EMC5, Gli, Moca-cyp, Gfat2, sick, stx, ras, tun, CG44838, CG43736, His2B:CG33910, His2B:CG33902, comm, pod1, Tlk,
His2B:CG17949, His2A:CG33829, His2A:CG33826, His2A:CG33823, His2A:CG33820, His2A:CG33817, His2A:CG33814, His2A:CG33808, His2A:CG31618, tei, Pdp1, Mpc1, CG42613, vvl, mtgo, His2A:CG33865, His2A:CG33862, His2A:CG33850, His2A:CG33847, His2A:CG33844, His2A:CG33841, His2A:CG33838, His2A:CG33835, His2A:CG33832, bnl,
sktl, Psc, Rack1, CG32982, lola, Kr, sprt, CG43116, siz, twz, rdx, IntS6, Rtel1, pes, Unc-115a, TP53INP, olf413, mthl5, fne, Fbxl7, dve, Bicra, Pits, sna, px,
pros, grh, sli, SteXh:CG42398, salm, CG11050, pyd, ptc, alpha-Catr, CG16787, wgn, Traf4, CG7896, tra, Men-b, CG6051, His4:CG33881, His4:CG33879, His4:CG33877, pico, His2B:CG33908, His2B:CG33906, His2B:CG33900, His2B:CG33888, His2B:CG33886,
His2B:CG33884, His2B:CG33880, His2B:CG33878, His2B:CG33870, CG42249, LysX, Aplip1, CG9896, CG34347, CG13060, CG13041, Ptp61F, alphaTub84B, ap, CG33229, wb, His4:CG33869, hid, CG32795, kek5, mam, corn, Baldspot, Ziz, CG9416,
Lac, rau, Fkbp14, Uba1, Toll-6, CrebA, zip, uzip, Pde11, Muc26B, PEK, fz, eIF3g1, Kdm2, ced-6, sdk, Fili, CG8249, CG42238, LysD, CG6959, CG31999, Adss, Sin3A, jing,
Tl, Rala, Tet, Rh5, Nedd4, Mob2, Hex-A, scrib, plum, w, dally, tapas, cic, Ppcs, Indy, CG31729, raskol, otk2, crol, noc, RapGAP1, knrl, CG3566, His2B:CG33882, His2B:CG33876,
His2B:CG33874, His2B:CG33872, CG31743, Thor, Eip75B, CG6592, Imp, Lcp65Ab2, Lcp65Ab1, yuri, lovit, HnRNP-K, CG7029, pkaap, crp, kst, LanB2, Meltrin, RpS29, RhoGAP18B, Cerk, mwh, LysB, Atet, fz2,
Tailor, CG44666, Prx6c, Prx6b, Duox, CG7465, CG30015, CG11825, tara, pdm2, Ubi-p63E, AGO2, neur, ich, Pgk, CG18135, Bacc, CG12896, His4:CG33907, pdm3, CG30460, ASPP, Rubicon, zfh2, cv-2,
E(spl)malpha-BFM, InR, Best2, CG43110, heix, CG31223, CG17328, ssp3, ome, meru, Wdr62, Gdh, CG5953, Sesn, CG46429, Cpr65Ax2, Cpr65Ax1, Inx2, Dyrk2, CG8034, Top1, Nuak, Sgs3, CG7512, CG2162,
bol, bab2, Sirup, Dll, Gyc76C, CG42637, Jon99Fii, MED19, HmgZ, CG7430, opa, Eip78C, CG9399, CG4629, CG10011, pk, CG12828, Jon99Ciii, ec, cbt, caup, Vml, Lmpt, Gs2, Exn,
CG31121, CG12290, CG11069, scyl, scb, Ste:CG33247, Ste:CG33243, Ste:CG33239, Ste:CG33237, Socs36E, Doa, Dhc64C, CG8468, Hr39, CG31626, Jheh2, shn, reb, nrv1, gek, enok, egl, Oatp74D, Mmp1, Hers,
Gasp, CG9932, CG6333, CG33695, CG18063, CG13560, CG12446, blow, CG42788, spg, His4:CG33875, His4:CG33873, His4:CG33871, Apc, cmb, Ets65A, Poxn, MFS9, tsh, shep, cindr, SoxN, Shab, RpS26, Pomp,
CG14377, CG14374, so, TwdlB, snRNP-U1-C, smash, mRpL37, gukh, Rbp1, Abd-B, ush, Elp6, mtd, jigr1, cwo, bi, Su(var)2-HP2, Sec61beta, KCNQ, Elovl7, Dscam1, Dic1, CG8547, CG8306, CG8170,
CG31952, ACC, Itpr, N, ps, laza, chinmo, TwdlN, TwdlH, MFS10, Ste:CG33236, Nek2, Eip74EF, CG6424, CG46315, CG14448, Vps33B, Fur1, qless, mgl, mRpL32, lute, kn, gce, coro,
Sgt, CG4914, CG43798, CG30377, CG1368, BicD, mRpS23, Tis11, His4:CG33899, His4:CG33897, His4:CG33895, His4:CG33893, His4:CG33891, CenG1A, CG15480, mlt, out, TTLL4B, CG5001, otp, mTTF, emc, chk, bic, CG6231,
CG45092, Orp8, Tapdelta, Gnpnat, CAP, ftz-f1, LamC, Abcd3, tmod, rt, how, TwdlD, Snoo, SCaMC, Pih1D1, Pdk1, Mpcp2, MRP, IP3K1, Hsl, E2f1, Gnpat, CG5112, CG17786, CG12769,
CG12163, Ate1, Spn27A, Hr3, CG46321, CG34310, CheB38c, CG9331, unpg, ebd1, Galphao, CG8539, CG12895, Jon99Cii, CG30467, ihog, exex, aay, CG42524, sns, slf, pr, Orai, neb, mip40,
klar, Kpc2, hrg, apt, Tab2, RpS21, RIC-3, PH4alphaSG2, Nep4, MESK4, Jon99Fi, Gdi, CG8543, CG33298, Sou, CG31274, CG3104, CG2991, CG18622, BORCS6, Ars2, tim, Pepck1, Dmtn, CG45087,
qtc, MEP-1, CG42245, Actn, E(spl)m2-BFM, CG32454, CG14450, CG11367, rdgC, phu, cnc, btd, al, Teh1, Lrr47, Lim1, Lcp1, Irk1, Fatp1, Eip63E, Edg78E, Ddr, CG6153, Mnr, CG31955,
CG30457, CG2818, CG16779, CCT4, Atf3, nclb, Ir25a, Ggt-1, CG30016, nAChRalpha1, kraken, Ubc2, Smox, Notum, Noa36, Hrb98DE, CG4291, COX7AL2, Pcl, Hr38, Tm1, RfC38, Hsp70Bc, CG4751, CG45218,
Inx3, CG31157, wts, tx, scaf, psq, nAChRalpha5, melt, kibra, kek2, hth, emp, dj-1beta, betaTub60D, Tom20, Sply, Sarm, Ndf, NKCC, Mfap1, Ino80, ImpE1, Fie, Cpr67Fa2, CG8677,
CG7668, CG6984, CG5532, Aptx, Yod1, CG3829, CG3651, CG32453, CG31687, CG31683, CG31636, CG1907, CG18858, CG15211, CG14452, CG13300, flap, Ube4A, Atg18b, Akap200, Abl, RPA1, Mcm2, CG4733, SCCRO4,
Pex23, Cyp6a8, fkh, RpL19, CG3776, CG31908, wg, vg, unc-4, rgr, mid, mRpL55, l(1)G0320, ci, alpha-Est3, alpha-Est2, Wnt4, Vsx2, Tsp42Ea, SNF4Agamma, RpS28b, RhoGAPp190, PGRP-SC1a, Opa1, Octbeta2R,
Not1, Lnpk, Gpdh1, Cdep, Ccp84Ad, CG8155, CG43795, CG42747, CG33144, CG30159, Nt5c, CG14744, CAH1, Awh, Arf6, Acp63F, ATPsynD, yps, side-V, jagn, RpL23, Mhcl, CG17746, CG13531, Arc1,
Akt, galla-1, exu, NUCB1, CG44227, pont, Tasp1, Sirt6, trh, mirr, Hsp70Ba, HIP-R, Fpps, CG7745, vig, polybromo, Pgant35A, Mlc2, Mekk1, wit, ss, spz, side, mub, mfr,
mRpL12, lmd, lbe, jim, hppy, dlp, ct, crok, bbc, Vti1b, Vha100-2, Ubx, Tsp66E, Tmc, Syt1, Sym, Su(z)2, Sema1b, RpS2, RecQ5, Prp8, Pect, Myd88, Maf1, Madm,
Ih, HPS4, Gmap, Fas1, Egfr, E5, Paip1, CG6583, CG4615, CG42694, CG42674, Arms, CG42561, GrlHz, CG34136, CG32679, CG3222, CG3036, CG17841, CG16972, CG15554, CG14454, CG14453, CG12679, CG12546,
Bx, Alh, ast, Tgi, St1, S, RpL36A, Megf8, Cdc23, fl(2)d, CG13921, CG13339, Rgk2, CG18128, CG11350, nvy, Wwox, Np, Ccz1, CG11147, spz3, rux, pyr, klhl10, dom,
disco, VhaM9.7-b, Usp15-31, Snx6, Rx, RpS7, Rbsn-5, RYBP, PRAS40, PAPLA1, Octalpha2R, ND-13B, Myo31DF, MCTS1, Ipp, Hnf4, Gss2, Gss1, Gsc, GramD1B, Dpy-30L2, Dfd, Prim2, CSN3, COX8,
Cph, CG7366, CG6094, CG5181, CG44774, CG44325, CG43659, CG43267, CG4267, CG3640, CG33493, CG32425, CG31522, CG31342, Cipc, CG3065, CG1888, CG14856, CG13679, CG13594, CG11811, CG11456, CG1136, CG10904, CG10321,
Art7, RpL26, pwn, l(2)37Cd, l(2)37Cb, Sox15, PIG-L, bisc, Ald1, vls, bwa, Dolk, rad50, mRpS29, Rbp6, Cln7, CG7991, eca, brwl, Vha68-2, Reg-5, Pino, His3.3A, CG9444, CG32939,
CG18542, CG14036, AhcyL1, wds, tst, tea, tau, smo, shrb, rut, pen-2, Pss, l(2)41Ab, esn, enc, dnc, cib, bru1, bowl, Vsx1, Tpc1, TMEM216, Src42A, Spn42Da, SLIRP2,
RpS14b, RpS14a, Rcc1, Prp38, Ote, Obp28a, Oat, Mp, Moe, Mkk4, EMC2B, EMC2A, E(var)3-9, DopEcR, Diap1, Debcl, CycE, CtsB, CrebB, Cog4, Cks85A, Cbp20, CG7785, CG7218, CG6144,
CG6040, Nubp2, CG4293, CG3534, CG32447, CG32137, CG30344, CG17290, CG17078, CG1513, CG13894, CG13760, CG12607, CG11975, amrt, CG1090, Dhdds, B-H1, Appl, Alas, skd, ThrRS, Scm, RpL24-like, Pdss2
